abnormal progesterone level
Mus musculus, Mouse Genome Informatics, Mammalian Phenotype annotations of single-gene genotypes

anomaly in the concentration of the antiestrogenic steroid released by the corpus luteum that stimulates the uterus to prepare for pregnancy

Identifier: MP:0011384
Synonyms: abnormal luteohormone level; abnormal pregnancy hormone level; abnormal progestational level hormone
Parent terms: is a abnormal hormone level
Child terms with annotated genes: abnormal circulating progesterone level (44); abnormal urine progesterone level (1)

Genes whose perturbation gives this phenotype (5):
- Hsd17b3 (hydroxysteroid (17-beta) dehydrogenase 3): Hsd17b3<tm1.2Mpo>/Hsd17b3<tm1.2Mpo> PMID:32190925
- Nr5a1 (nuclear receptor subfamily 5, group A, member 1): Nr5a1<tm1.1Hain>/Nr5a1<tm1.1Hain> PMID:21820362
- H3f4 (H3.4 histone, cluster member): H3f4<em1Aha>/H3f4<em1Aha> PMID:39624989
- Hsd17b1 (hydroxysteroid (17-beta) dehydrogenase 1): Hsd17b1<tm1(KOMP)Vlcg>/Hsd17b1<tm1(KOMP)Vlcg> PMID:26018678
- Ldoc1 (regulator of NFKB signaling): Ldoc1<tm1.1Tmki>/Y PMID:25468940

Further genes annotated to more specific terms (43):
Prlr, Timp1, Akr1c18, Gnrhr, Csf2, Cbs, Nr2f2, Nr2c2, Fshr, Esr1, Hpgd, Lhb, Adcyap1, Mirc33, Tnfaip3, Pappa, Abca1, Rbms1, Kpna1, Inhba, Tshr, Egr1, Mboat4, Ddr2, Cnr1,
Por, Cyp11b1, Ptgs1, Lhcgr, Cdk4, Fshb, Fzd4, Bmal1, Mark2, Nr5a2, Irs2, Afp, Edn2, Akr1b7, Clock, Crybb2, Gnrh1, Nos3
